Disease: Pachyonychia Congenita 2
Species: Homo sapiens
Database: Rat Genome Database disease ontology annotations
Identifier: DOID:9004213
Synonyms: Jackson-Lawler Syndrome (Pc-2); Jackson-Lawler type pachyonychia congenita; Pachyonychia Congenita Type 2; PC2
Parent terms: is a pachyonychia congenita
Evidence codes: IAGP association of genotype and phenotype

Genes annotated directly (1):
- KRT17 (keratin 17): IAGP from ClinVar; IAGP from OMIM; IAGP from ClinVar PMID:11809119; 4 more
